# alopecia

Organism: Caenorhabditis elegans
Source: Alliance of Genome Resources disease annotations
Evidence codes: IEA electronic annotation

A hypotrichosis that is characterized by a loss of hair from the head or body.

Associated genes (14):
- try-1 (Peptidase S1 domain-containing protein): implicated via orthology, IEA based on Prss8 (Rno)
- ocr-1 (ANK_REP_REGION domain-containing protein;Ion transport domain-containing protein): implicated via orthology, IEA based on Trpv3 (Rno)
- W03F9.1 (ZPR1 jelly-roll domain-containing protein;Zinc finger protein ZPR1 homolog): implicated via orthology, IEA based on ZPR1 (Hsa)
- ifa-3 (Intermediate filament protein ifa-3): implicated via orthology, IEA based on Krt71 (Rno)
- daf-12 (Nuclear hormone receptor HR3;Nuclear hormone receptor family member daf-12): implicated via orthology, IEA based on VDR (Hsa)
- fard-1 (Fatty acyl-CoA reductase): implicated via orthology, IEA based on Far2 (Mmu)
- osm-9 (Ion transport domain-containing protein): implicated via orthology, IEA based on Trpv3 (Rno)
- ifd-1 (Intermediate filament protein ifd-1): implicated via orthology, IEA based on Krt71 (Rno)
- sbp-1 (Processed sterol regulatory element binding protein sbp-1): implicated via orthology, IEA based on SREBF1 (Hsa)
- ocr-4 (Ion transport domain-containing protein): implicated via orthology, IEA based on Trpv3 (Rno)
- odc-1 (Ornithine decarboxylase): implicated via orthology, IEA based on ODC1 (Hsa)
- nhr-48 (Nuclear hormone receptor family member nhr-48;Nuclear receptor domain-containing protein): implicated via orthology, IEA based on VDR (Hsa)
- ifa-1 (Intermediate filament protein A;Intermediate filament protein ifa-1): implicated via orthology, IEA based on Krt71 (Rno)
- ocr-2 (Ion transport domain-containing protein): implicated via orthology, IEA based on Trpv3 (Rno)

Further genes annotated to more specific terms (17):
alr-1, ceh-53, gsp-1, hda-1, hda-3, hda-4, jmjd-2, lin-12, lsd-1, ptpn-22, rbm-28, rbr-2, set-11, soc-2, sox-4, spr-5, Y56A3A.2

Identifier: DOID:987
Synonyms: AGA1; alopecia cicatrisata; alopecia cicatrisatas; androgenetic alopecia 1; Baldness; Female Pattern Baldness
Parent terms: is a hypotrichosis; is a Anatomical Pathological Conditions
Child terms with annotated genes: atrichia with papular lesions (1); frontonasal dysplasia 2 (2); hypotrichosis-lymphedema-telangiectasia-renal defect syndrome (1); loose anagen hair syndrome (2); alopecia, neurologic defects, and endocrinopathy syndrome (1); IFAP Syndrome (1); alopecia areata (10)
